microRNA set: NONHSAG042750
Species: Homo sapiens
Database: miEAA, NPInter mature

microRNAs (2):
hsa-miR-532-3p, hsa-miR-154-3p
